Disease: retinitis pigmentosa 106
Species: Homo sapiens
Database: Rat Genome Database disease ontology annotations
Description: A retinitis pigmentosa that is charaterized by onset of night blindness and/or loss of peripheral vision in adolescence and that has material basis in heterozygous mutation in the RNU6-9 gene on chromosome 19p13.
Identifier: DOID:0051097
Parent terms: is a autosomal dominant disease; is a retinitis pigmentosa
Evidence codes: IAGP association of genotype and phenotype

Genes annotated directly (1):
- RNU6-9 (RNA, U6 small nuclear 9): IAGP from ClinVar; IAGP from OMIM
